paraganglioma
Xenopus tropicalis, Alliance of Genome Resources disease annotations

A pheochromocytoma that arises in extraadrenal sympathetic ganglia.

Identifier: DOID:0050773
Synonyms: CBT1; chemodectoma; chemodectomas; Extra-Adrenal Paraganglioma; Extra-Adrenal Paragangliomas; extra-adrenal sympathetic paraganglioma
Parent terms: is a autosomal dominant disease; is a pheochromocytoma
Child terms with annotated genes: Carney-Stratakis syndrome (3); Hereditary Paraganglioma-Pheochromocytoma Syndromes (7)
Evidence codes: IEA electronic annotation

Associated genes (9):
- cdkn1b (cyclin-dependent kinase inhibitor 1B (p27, Kip1)): implicated via orthology, IEA based on Cdkn1b (Rno)
- sdha (succinate dehydrogenase complex subunit A, flavoprotein (Fp)): implicated via orthology, IEA based on SDH1 (Sce)
- sdhaf2 (succinate dehydrogenase complex assembly factor 2): implicated via orthology, IEA based on SDH5 (Sce)
- sdhaf3 (succinate dehydrogenase complex assembly factor 3): implicated via orthology, IEA based on SDH7 (Sce)
- sdhb (succinate dehydrogenase complex subunit B, iron sulfur (Ip)): implicated via orthology, IEA based on SDH2 (Sce), SDHB (Hsa), sdhb (Dre), sdhb-1 (Cel)
- sdhc (succinate dehydrogenase complex subunit C): implicated via orthology, IEA based on SDHC (Hsa), Sdhc (Mmu), mev-1 (Cel)
- sdhd (succinate dehydrogenase complex subunit D, integral membrane protein): implicated via orthology, IEA based on SDH4 (Sce), SDHD (Hsa), SHH4 (Sce), Sdhd (Mmu)
- vegfa (vascular endothelial growth factor A): marker via orthology, IEA based on VEGFA (Hsa)
- vegfb (vascular endothelial growth factor B): marker via orthology, IEA based on VEGFA (Hsa)

Further genes annotated to more specific terms (2):
dlst, slc25a11
